PMC7232439 F1
Homo sapiens, Enrichr library PFOCR Pathways 2023

Study: PMC7232439
Set type: genes read from a pathway figure of a published paper
Resource: https://pfocr.wikipathways.org/

Genes (9):
CH25H IRF3 IRF7 IRF9 MAVS NLRP3 TLR3 TLR7 TYK2
